Organism: Escherichia coli K-12
Source: Gene Ontology annotations
Aspect: biological process
Evidence codes: IBA biological aspect of ancestor; IEA electronic annotation; IMP mutant phenotype

Genes annotated directly (3):
- yeeO (FMN/FAD exporter): involved in, IEA
- arnE (undecaprenyl-phosphate-alpha-L-Ara4N flippase - ArnE subunit): acts upstream of or within, IMP PMID:17928292 | involved in, IBA
- arnF (undecaprenyl-phosphate-alpha-L-Ara4N flippase - ArnF subunit): acts upstream of or within, IMP PMID:17928292 | involved in, IBA

Further genes annotated to more specific terms (47):
- ampG (muropeptide:H(+) symporter)
- chbA (N,N'-diacetylchitobiose-specific PTS enzyme IIA component)
- chbB (N,N'-diacetylchitobiose-specific PTS enzyme IIB component)
- chbC (N,N'-diacetylchitobiose-specific PTS enzyme IIC component)
- fryA (putative PTS multiphosphoryl transfer protein FryA)
- ftsW (peptidoglycan glycosyltransferase FtsW)
- glpT (sn-glycerol 3-phosphate:phosphate antiporter)
- lplT (lysophospholipid transporter)
- lptA (lipopolysaccharide transport system protein LptA)
- lptB (lipopolysaccharide transport system ATP binding protein LptB)
- lptC (lipopolysaccharide transport system protein LptC)
- lptD (lipopolysaccharide assembly protein LptD)
- lptE (lipopolysaccharide assembly protein LptE)
- lptF (lipopolysaccharide transport system protein LptF)
- lptG (lipopolysaccharide transport system protein LptG)
- manX (mannose-specific PTS enzyme IIAB component)
- manY (mannose-specific PTS enzyme IIC component)
- manZ (mannose-specific PTS enzyme IID component)
- melB (melibiose:H(+)/Na(+)/Li(+) symporter)
- mglA (D-galactose/methyl-galactoside ABC transporter ATP binding subunit)
- mglB (D-galactose/methyl-galactoside ABC transporter periplasmic binding protein)
- mglC (D-galactose/methyl-galactoside ABC transporter membrane subunit)
- mngA (2-O-alpha-mannosyl-D-glycerate specific PTS enzyme II)
- mrdB (peptidoglycan glycosyltransferase MrdB)
- msbA (ATP-binding lipopolysaccharide transport protein)
- murJ (lipid II flippase MurJ)
- nagE (N-acetylglucosamine-specific PTS enzyme IIABC component)
- nepI (purine ribonucleoside exporter)
- nupC (nucleoside:H(+) symporter NupC)
- nupG (nucleoside:H(+) symporter NupG)
- nupX (putative nucleoside transporter)
- pnuC (nicotinamide riboside transporter)
- psuT (putative pseudouridine transporter)
- ptsA (putative PTS multiphosphoryl transfer protein PtsA)
- ptsI (PTS enzyme I)
- ptsP (phosphoenolpyruvate-protein phosphotransferase PtsP)
- punC (purine nucleoside transporter PunC)
- tsx (nucleoside-specific channel-forming protein Tsx)
- ugpA (sn-glycerol 3-phosphate ABC transporter membrane subunit UgpA)
- ugpB (sn-glycerol 3-phosphate ABC transporter periplasmic binding protein)
- ugpC (sn-glycerol 3-phosphate ABC transporter ATP binding subunit)
- ugpE (sn-glycerol 3-phosphate ABC transporter membrane subunit UgpE)
- uhpC (inner membrane protein sensing glucose-6-phosphate)
- uhpT (hexose-6-phosphate:phosphate antiporter)
- xapB (xanthosine:H(+) symporter XapB)
- yegT (putative transporter YegT)
- yhjD (putative transporter YhjD)

GO term: carbohydrate derivative transport
The directed movement of a carbohydrate derivative into, out of or within a cell, or between cells, by means of some agent such as a transporter or pore.
Identifier: GO:1901264
Parent terms: is a transport
Child terms with annotated genes: hexose phosphate transport (3); N-acetylglucosamine transport (8); glycerol-3-phosphate transmembrane transport (5); peptidoglycan transport (4); nucleoside transport (10); lipopolysaccharide transport (9); glycolipid transport (3); lysophospholipid transport (1); glycoside transport (5); N,N'-diacetylchitobiose import (3)
